Organism: Xenopus laevis
Source: Alliance of Genome Resources disease annotations
Evidence codes: IEA electronic annotation

Associated genes (1):
- cyp19a1.L (cytochrome P450 family 19 subfamily A member 1 L homeolog): implicated via orthology, IEA based on CYP19A1 (Hsa)

Disease: bladder neck obstruction
Blocked urine flow through the bladder neck, the narrow internal urethral opening at the base of the URINARY BLADDER. Narrowing or strictures of the URETHRA can be congenital or acquired. It is often observed in males with enlarged PROSTATE glands.
Identifier: DOID:13948
Synonyms: Bladder Outlet Obstruction; obstruction of bladder neck or vesicourethral orifice; urinary bladder neck obstruction
Parent terms: is a urethral obstruction; is a bladder disease; is a urinary tract obstruction
